Organism: Homo sapiens
Source: ChEA3 tissue library, lung
Content: genes co-expressed with the factor in samples of this tissue

Co-expressed genes (300):
SART1, SLC2A4RG, ZNF598, ZNF777, ZNF865, CSNK1G2, PCNX3, SBF1, ATAD3A, IRAK1, HIRA, RBM10, NELFB, MEN1, SMPD4, POLRMT, XAB2, AXIN1, PPP6R1, ZNF768, PTBP1, RNF40, FBXL19, UPF1, TRAF7,
YTHDF1, SCRIB, RAVER1, KLF16, CIZ1, EIF4H, BAG6, CAPN15, RPUSD1, DVL1, ZNF512B, TTLL12, CHERP, ATXN2L, TPD52L2, PKN1, SCYL1, SCAF1, REXO1, MARK2, TCF3, SCAP, SPINDOC, LMNB2, RAB35,
ESRRA, TMEM184B, TMEM250, NACC1, DDX54, ANAPC2, MOGS, ABHD16B, OGFR, RABL6, PLCB3, POLD1, EIF4G1, LSM14B, SLC25A22, USP19, DUS1L, MRGBP, RPS6KA4, LRRC42, ZNF787, TBC1D10B, GPS1, TRABD, TMEM201,
HSF1, ZBTB12, NCAPH2, FLII, RANGAP1, ZMYND19, TAF6L, PPP1R14B, GNB2, RALY, HNRNPL, BRPF1, DCAF15, PAF1, GNL1, SLC25A10, SMARCB1, MTA2, LEMD2, U2AF2, DHX38, VARS1, THAP4, HCFC1, INTS1,
FBRS, SENP3, GANAB, MAST2, PRRC2A, STK25, RNF26, CNOT3, TMUB1, STK11, TELO2, TRIM11, TCFL5, CHMP1A, CD2BP2, TBL3, STRN4, FAAP100, DLST, UBALD1, RNF44, REPIN1, SAMD1, LLGL1, DGKQ,
KLC2, MAZ, MTA1, TRIM28, PPM1G, ILF3, MCM2, MGAT4B, HNRNPUL2-BSCL2, KHSRP, SF3A1, FPGS, GIT1, MEX3D, KEAP1, RHBDL1, RAC3, SELENOO, KHDRBS1, XPO6, SRRT, KLHL17, EDC4, AP3D1, BOP1,
EHMT2, PAQR4, C8orf82, SGTA, IFRD2, ZNF282, ELF4, TSPAN17, ZNF784, MAML1, TRMT61A, PIK3R2, APEH, PATZ1, GCN1, GIPC1, CANT1, CHAF1A, FBRSL1, INTS5, PANX2, E4F1, GPRIN1, PPP4C, TMEM86B,
ZC3H18, WIZ, CDC34, HGS, RECQL4, CCAR2, BCL9L, DHX16, TRMT2A, MICALL1, SF3A2, SAPCD2, RFNG, ELK1, FBXO41, TRAF3, CPTP, RNPS1, ATXN7L3, DHX30, CTB-50L17.10, HMGA1, RCC2, SHMT2, EEF1A1,
LRRC45, SLC35B2, PRPF19, ZC3H3, RAI1, YBX1, STK35, NR2F6, RPS2P5, SREBF2, PES1, PELP1, SETD1A, EMD, ALYREF, EEF1G, PRR22, SDF4, PSMD2, RIC8A, SMARCD2, TPRN, ATP13A2, PPP2R5D, NSMF,
MTCH1, CPSF1, PKP3, CARM1, ECI1, YRDC, CENPB, KDM5C, STIP1, SSRP1, ZNF205, SMARCD1, CCHCR1, CLUH, ABTB2, TRAF4, XRCC3, PEX5, ENTR1, KCTD5, ADAT3, UBQLN4, RBM15B, PPAN-P2RY11, CDK16,
YKT6, MCM7, CTBP1, TUT1, VPS51, INTS15, CTDP1, BTBD2, PHRF1, RP11-343C2.11, APH1A, RNF126, NAT14, MAF1, FAM168B, PABPC4, EDC3, LRRC20, ARHGDIA, DYNC2I2, LARP1, SF1, EIF3D, RBBP8NL, SLC75A1,
TCOF1, FOXK2, NUP62, ARFGAP1, FMC1-LUC7L2, RTL6, RNF220, SLC52A2, H2AX, CDCA5, CTU2, ZNF653, GATAD2A, LMF2, CDKN2A, PXN, FOXM1, UBA1, RP11-22B23.2, CDC25A, VAV2, FXR2, RP1-4G17.5, CNNM4, METTL13

Transcription factor: GMEB2 (glucocorticoid modulatory element binding protein 2)
